negative regulation of cellular response to hypoxia
Homo sapiens, Gene Ontology annotations

Any process that stops, prevents or reduces the frequency, rate or extent of cellular response to hypoxia.

Identifier: GO:1900038
Synonyms: down regulation of cellular response to hypoxic stress; down regulation of cellular response to lowered oxygen tension; down-regulation of cellular response to hypoxic stress; down-regulation of cellular response to lowered oxygen tension; downregulation of cellular response to hypoxic stress; downregulation of cellular response to lowered oxygen tension
Parent terms: is a negative regulation of cellular process; is a negative regulation of response to stimulus; is a regulation of cellular response to hypoxia
Regulates: negatively regulates cellular response to hypoxia
Child terms with annotated genes: negative regulation of hypoxia-inducible factor-1alpha signaling pathway (1); negative regulation of hypoxia-induced intrinsic apoptotic signaling pathway (7)
Aspect: biological process
Evidence codes: IDA direct assay; IEA electronic annotation; IMP mutant phenotype

Genes annotated directly (4):
- NFE2L2 (NFE2 like bZIP transcription factor 2): involved in, IEA
- DRD2 (dopamine receptor D2): involved in, IEA
- DDAH1 (dimethylarginine dimethylaminohydrolase 1): involved in, IDA (occurs in pulmonary artery endothelial cell) PMID:24895913
- EPHA4 (EPH receptor A4): acts upstream of or within, IMP (occurs in cerebral cortex neuron) PMID:31150684

Further genes annotated to more specific terms (8):
- EGLN1 (egl-9 family hypoxia inducible factor 1)
- ENO1 (enolase 1)
- HYOU1 (hypoxia up-regulated 1)
- MAP2K1 (mitogen-activated protein kinase kinase 1)
- NOL3 (nucleolar protein 3)
- PIK3CB (phosphatidylinositol-4,5-bisphosphate 3-kinase catalytic subunit beta)
- PINK1 (PTEN induced kinase 1)
- TMBIM6 (transmembrane BAX inhibitor motif containing 6)
